# GOBP_ENDONUCLEOLYTIC_CLEAVAGE_IN_5_ETS_OF_TRICISTRONIC_RRNA_TRANSCRIPT_SSU_RRNA_5_8S_RRNA_LSU_RRNA

Organism: Mus musculus
Source: MSigDB 2026.2.Mm, GO biological process

endonucleolytic cleavage in 5'-ETS of tricistronic rRNA transcript (SSU-rRNA, 5.8S rRNA, LSU-rRNA)

Members (9):
Fcf1, Pdcd11, Abt1, Nop9, Rcl1, Utp18, Tbl3, Utp20, Utp23

Exact source: GO:0000480
